Organism: Mus musculus
Source: miEAA, GO Annotations indirect mature

microRNAs (8):
- mmu-miR-19b-3p
- mmu-miR-34b-5p
- mmu-miR-17-5p
- mmu-miR-7b-5p
- mmu-miR-24-3p
- mmu-miR-34a-5p
- mmu-miR-301b-3p
- mmu-miR-324-3p

microRNA set: positive regulation of calcium ion-dependent exocytosis of neurotransmitter (GO:1903235)
